Organism: Homo sapiens
Source: Harmonizome dataset GO Biological Process Annotations 2015
Set type: biological process

Genes (376):
A3GALT2, A4GALT, A4GNT, ABCC5, ACACA, ACACB, ACOT7, ADA, ADA2, ADCY1, ADCY10, ADCY2, ADCY3, ADCY4, ADCY5, ADCY6, ADCY7, ADCY8, ADCY9, ADK, ADM, ADORA2A, ADSL, ADSS1, ADSS2,
AGRN, AK1, AK2, AK3, AK5, AK9, ALDOA, ALG1, ALG10, ALG10B, ALG11, ALG12, ALG13, ALG14, ALG2, ALG3, ALG5, ALG6, ALG8, ALG9, AMD1, AMPD1, AMPD2, AMPD3, ANGPT1,
APRT, AQP1, ATIC, ATP5F1A, ATP5F1B, ATP5F1C, ATP5F1D, ATP5F1E, ATP5MC1, ATP5MC2, ATP5MC3, ATP5ME, ATP5MF, ATP5MG, ATP5MGL, ATP5PB, ATP5PD, ATP5PF, ATP5PO, ATP6V0A1, ATP6V0A2, ATP6V0A4, ATP7A, B3GALT6, B3GAT3,
B3GNT1, B3GNT2, B3GNT3, B3GNT4, B3GNT5, B3GNT6, B3GNT7, B3GNT8, B4GALNT1, B4GALT1, B4GALT2, B4GALT3, B4GALT4, B4GALT5, B4GALT6, B4GALT7, BCAN, BGN, BMPR1B, BMPR2, CAD, CALCRL, CANT1, CDA, CHCHD10,
CHPF, CHPF2, CHST1, CHST11, CHST12, CHST13, CHST14, CHST15, CHST2, CHST3, CHST5, CHST6, CHST7, CHST8, CHST9, CHSY1, CHSY3, CMAS, CMPK1, CMPK2, COASY, CSGALNACT1, CSGALNACT2, CSPG4, CSPG5,
CTPS1, CTPS2, CTSA, CWH43, CYTL1, DCAKD, DCK, DCN, DCTD, DHDDS, DHFR2, DHODH, DMAC2L, DOLK, DOLPP1, DPAGT1, DPM1, DPM2, DPM3, DPYD, DSE, DSEL, DTYMK, DUT, EXT1,
EXT2, EXTL1, EXTL2, EXTL3, FMOD, FOXL1, G6PD, GAL3ST1, GAL3ST3, GAL3ST4, GALNT5, GART, GBGT1, GCNT1, GFPT1, GFPT2, GFUS, GK, GLB1, GLCE, GMDS, GMPPA, GMPPB, GMPS, GNE,
GNPNAT1, GOLPH3, GPC1, GPC2, GPC3, GPC4, GPC5, GPC6, GUCA2B, GUCY1A1, GUCY1A2, GUCY1B1, GUCY2C, GUCY2D, GUCY2F, GUK1, HAS1, HAS2, HAS3, HPRT1, HS2ST1, HS3ST1, HS3ST2, HS3ST3A1, HS3ST3B1,
HS3ST5, HS6ST1, HS6ST2, HSPG2, HTR2B, HTR2C, HYAL1, IGF1, IL1B, IMPDH1, IMPDH2, KERA, LARGE1, LDHC, LUM, MAPDA, MAT1A, MAT2A, MAT2B, MPDU1, MPI, MPPE1, MT-ATP6, MT-ATP8, MTAP,
MVD, NANP, NANS, NCAN, NDST1, NDST2, NDST3, NDST4, NEU1, NEU2, NEU3, NEU4, NIPSNAP2, NME1, NME3, NME4, NME5, NME6, NME7, NME8, NME9, NPL, NPPA, NPPB, NPPC,
NPR1, NPR2, NT5E, OGN, OMD, PAICS, PANK1, PANK2, PANK3, PANK4, PAPSS1, PAPSS2, PDGFRB, PFAS, PGAP2, PGAP3, PGM3, PHLDA1, PIGA, PIGB, PIGC, PIGF, PIGG, PIGH, PIGL,
PIGO, PIGU, PIGV, PIGY, PIGZ, PKLR, PLSCR1, PMM1, PMM2, PPAT, PPCDC, PPCS, PRELP, PRKAG2, PRPS1, PRPS1L1, PRPS2, PRTFDC1, PTDSS1, PTDSS2, PXYLP1, PYGL, PYURF, QTRT1, QTRT2,
RAMP2, RFK, RFT1, RP2, RRM1, RRM2, RRM2B, SDC1, SDC2, SDC3, SDC4, SLC17A5, SLC25A13, SLC26A1, SLC26A2, SLC27A1, SLC2A4, SLC35A1, SLC35B2, SLC35B3, SLC35D1, SLC35D2, SLC66A3, SRD5A3, ST3GAL1,
ST3GAL2, ST3GAL3, ST3GAL4, ST3GAL5, ST3GAL6, ST6GAL1, ST6GAL2, ST6GALNAC1, ST6GALNAC2, ST6GALNAC3, ST6GALNAC4, ST6GALNAC5, ST6GALNAC6, ST8SIA1, ST8SIA2, ST8SIA3, ST8SIA4, ST8SIA5, ST8SIA6, STOML2, SURF1, TAAR1, TBPL1, TCIRG1, TGFB1,
TK1, TK2, TKT, TNIP1, TYMP, TYMS, TYW5, UAP1, UCK1, UCK2, UCKL1, UCN2, UGCG, UGDH, UGP2, UGT8, UMPS, UPP1, UPP2, UPRT, UST, UXS1, VCAN, VPS9D1, XYLT1,
XYLT2

Set: carbohydrate derivative biosynthetic process
The chemical reactions and pathways resulting in the formation of carbohydrate derivative. (Gene Ontology, GO_1901137)
Link: http://amigo.geneontology.org/amigo/term/GO:1901137
